IRX2 (iroquois homeobox 2)
Homo sapiens, ChEA3 tissue library, all tissues

Content: genes co-expressed with the factor in samples of this tissue

Co-expressed genes (300):
SOX2, FGFBP3, IRX2-DT, SHISA3, IRX1, GCG, NPAS3, TTR, TM4SF4, ID4, CXXC4, PCSK2, SCG5, HSP90AA1, CFC1, PTCH1, JUN, CTD-2124B8.2, AP000343.1, AUTS2, CRYBA2, DTX4, IRX5, SEMA5B, FABP7,
HES1, NTRK2, HNRNPA1P71, VANGL2, CHGB, MIR9-1HG, NAA20, CYSTM1, COX7A2, RPL7P31, RP4-613B23.5, SALL1, CPE, SOX9, NCALD, SOX1, LIPG, RP11-385J1.3, TINCR, ZFP36L1, PDCD5P1, FGFR1, MAP3K19, FZD3, UQCRHL,
RP11-1018J11.1, MYEF2, RAB3B, HSPE1, EDNRB, PTN, IRX3, COL28A1, PEMT, KLF2P2, KCND3, AC007272.3, WWC1, FAP, MN1, SOX21, NTN1, SPC25, QKI, LRRN1, COL6A4P1, LRRC4C, BASP1, SRGAP3, ZBTB8A,
DCLK2, BEX3, MLF1, SCRG1, CNTN4, SCG3, ELAPOR1, SLC30A8, DCLK1, TMEM170A, TUSC3, BEX1, SEMA6A, ANKRD36BP1, RND2, RPL9, UCN3, RFX6, TMEM14A, CEP126, LMO4, ARFGEF3, RPL24, FGFR2, KIF1B,
GC, PEG10, NKX6-1, HNRNPMP1, RGMA, COX17, NKX2-2, ZNF423, RAB3C, CRISPLD1, GS1-309P15.4, CFC1B, ZNF626, TMEFF1, PCDH17, ARL3, LRRIQ3, WNT4, ZC2HC1A, MEX3A, AFDN, SLIT1, HERC2P8, HERC2P5, SSR4,
IGDCC3, TTC8, FSTL5, RPL34, NLGN4X, CH17-164J11.1, RP11-574M7.2, AL354828.2, FABP5, SOX3, CDH4, CTD-2218G20.1, SNRPCP6, CTNND2, LRP11, ST13P21, ELL2, PTPRN2, CFDP1, L2HGDH, TMEM176B, ARHGEF26, EN2, CYP27C1, PRLHR,
HSPA1A, SPON1, PHKG1, RPL26L1, ZNF8, ERCC4, RSF1, SDK1, SERF1B, PBX1, SEM1, FTH1P16, RPL41, TREH, DENND2A, PCGF2, NLGN4Y, SMOC1, DNAJA1P3, DYNLT2B, DRAXIN, MAGI1, CCNB3P1, HNRNPLL, OPHN1,
LRRC36, ENPP2, GDI2P2, PPIG, CNPY1, SLC36A4, SCGB2A1, ABI2, FIGN, TXNDC17, RIN2, TCF7L1, RPL21, FAR2P3, RPS29, ZBTB20, KPNA5, PTCHD3P2, MAGEF1, SYNGR4, RP11-1021N1.1, ARL10, FAR2P2, GDPD2, RPS27L,
SLC6A11, KIAA1958, PRXL2A, ATP5MJ, MRPS33, ABHD17C, TDRP, RP11-173G21.1, SLC7A4, ZNRF1, TBC1D8B, ZNF462, FGFR3, POU3F3, GSTT4, RASSF10, NANOGP1, PRB4, FEV, FKRP, MAP3K13, SOWAHC, SGSM1, SPIRE2, MORN3,
SPCS1, FAM221A, CHRNA7, CPNE8, FRRS1L, PLEKHG4B, MOB1B, FAT3, RPL35A, MEX3D, HMGB3P7, MIX23P1, TMEM178B, HMGB3, ALDH7A1, SMIM22, LMX1B, SLC29A4, TMEM258, TENM3, OLA1P2, NEUROD1, KCNH6, UBL5, JAM2,
ZNF20, KIF21A, HES5, PER2, GLS, RGS4, IMMP1L, RP11-382A20.3, DDR1, POU3F2, MORN5, DSTNP2, COX7B, SBF2, ZNF618, GTF2IP1, KCNJ6, MSI2, ATP6V1G1, CADPS, NDUFB4, CTBP2, DRC8, PET100, ZIC1,
NPIPA7, FMC1, RP3-428A13.1, CRB2, RCOR2, LOXL4, PAK3, RPL35, MSANTD3-TMEFF1, AGAP1, LRP2, PTPRN, PPP1R9A, RP1-296G17.3, MRPL33, IGFBP2, HMGB1P39, SPINK9, TPRKB, IRF2BPL, KGD4, GPX3, RP11-10G12.2, AC012454.4, MARVELD2
